# HP_FETAL_ANOMALY

Organism: Homo sapiens
Source: MSigDB 2026.2.Hs, Human Phenotype Ontology

Fetal anomaly. Structural or functional abnormalities of the fetus. Note that this section comprises terms that describe abnormalities that are specific to the fetus or differ from the corresponding general terms. A term from anywhere in the Human Phenotype Ontology can be applied to a fetus if appropriate. []

Members (625):
MTMR14 FXR1 RHD ACTA1 CLPB KBTBD13 EMC10 WNT7A TWIST2 LETM1 TNNC2 DNMT3A KLF1 MEGF10 FGFRL1 LSM7 NSF CHUK TRIM37 SNAP25 NOTCH3 DNM1 NDUFS6 FEM1B SLC1A2
STX1A PEX2 MAU2 GLDN NPHP3 POLR2A CCDC22 NUDCD3 PTRH2 FOXF1 UNC13A NDN ADARB1 SRSF1 MT-ND2 TRIP4 DNM2 SLC13A5 FLNB NAA20 MED16 MYL1 NDUFAF2 HPS6 DPAGT1
NUP188 THSD1 IGHMBP2 CRLS1 LYN UBA1 RRAS FBXO28 UROS COL6A1 TPM3 KIF5C CASP10 TRPV4 HSD17B4 WDR62 GTF2I ALG9 MYT1L DST DPYSL5 HERC2 MYCN PEX10 VPS37D
GRN PIGG KCNB1 ZBTB42 UFSP2 GATA6 TRA2B NUBPL RPS28 SCYL2 PREPL BRAF ESAM RPL15 SMN1 SLC35A2 PIK3CA ACTL6B RPL11 VAMP1 ERBB3 PAX7 PEX26 RAB34 RNU4ATAC
SLC16A2 MKS1 PI4KA CBL CNTNAP1 ZNF699 IFT56 VCP NDUFA1 KIAA0586 CDAN1 TSFM TMCO1 SYNE1 KIF20A PMM2 ALG14 IPO8 RAD21 SCN8A TRAIP COL11A1 GATB TAFAZZIN DYNC2I1
TBL2 MYOD1 UGGT1 DMRT2 BAZ1B KDM6B EFNB1 RPS6KC1 LMNA KLHL40 CTBP1 NEXN NUS1 BIN1 RRAGC LZTR1 RNU5B-1 VIPAS39 NALCN AMOTL1 RFC2 GLRB RIPK4 BUD23 CSGALNACT1
NDUFS1 MRPS22 ALG1 FH CHRND MYPN SNORD115-1 AHCY RYR3 MPZ FANCF NDUFAF4 PACS2 TLK2 NUP88 NDUFV2 MT-ND3 ABCC6 ASCL1 EBF3 RAC1 SQSTM1 NPC2 ZRSR2 PEX11B
POR CTSA EMILIN1 PEX6 PPP3CA GGPS1 SCN4A NEK8 COL25A1 PIEZO1 CACNA1A MYL9 NDUFB11 AP3B2 SNRPN KRAS GLB1 TGM1 ADAMTS3 ERGIC1 RPL31 CLTC NIPBL SLC25A19 UNC45B
NDUFS8 BMPER KCNA2 PEX1 RIT1 ZMPSTE24 SHQ1 ATP8B1 FOXC2 EBP GABRA5 SYNJ1 CHD7 ATP6V1A ARSL TPM2 FKBP14 B9D1 GAA MTM1 H4C3 LGI4 TSR2 RPL8 SLC31A1
CRB2 SOS2 DNM1L TRAF7 CALCRL THOC2 FAT4 NAA10 NECAP1 GPC6 CLCN3 PIGV CNTN1 FLT4 FOXG1 MYMK SOX10 PSEN1 ANKRD11 DNA2 FAS PGAP2 HCN1 COL6A2 ABCB4
RPS26 RAI1 MYL11 MYL2 USP7 FBXO22 PIGS CYFIP2 ATP6V1B2 CCDC47 ODC1 DPF2 CRELD1 SOX17 ITGA7 CAMK2B RAF1 AP1S2 KIF21A PIGW PIGY ENPP1 COL1A2 PEX3 PTBP1
NDUFAF5 AFF2 ALDH7A1 MT-ND1 IL7R PEX14 STAG1 MAX SPTB ATP1A2 CTCF SOX18 NFASC RPL18 ASXL2 WDR35 AARS1 WWOX RPL5 CCDC174 EPHB4 NR1H4 LAMA5 SNORD116-1 BRD4
RPS19 QRSL1 PPM1B KDM2B SMC3 QRICH1 GRIP1 WNT3 CELF2 DNAJC30 RPS17 MCM10 DYNC2H1 BSND GPKOW DALRD3 GBA1 ADAMTSL2 FLNA HDAC8 SPECC1L RNU6ATAC USP18 SPTA1 TUBA1A
SZT2 NDUFV1 RNU4-2 MRAS STS HLCS NEXMIF NPAP1 NEB VPS33B ZIC1 MUSK GTF2IRD2 TMEM106B FZR1 JKAMP BORCS5 EXTL3 SPRED2 ZC4H2 TIMMDC1 CDK19 RAG2 SLC38A3 GPI
HSPG2 RPL9 GLE1 VPS13B FIG4 TAPT1 KCNQ5 CRPPA TREM2 CARS2 PACS1 RPS24 CFAP221 NDUFAF8 RRAS2 UBA5 DHCR7 FGF12 SYT2 PIGN DDX6 ATAD3A NDUFA9 COL1A1 MYF6
CEP57 ITPR1 SLC25A26 ZSWIM6 KLHL41 ABCD4 MDFIC CILK1 NDUFA6 PGBD5 MGAT2 DHDDS PHOX2B FASLG VPS35L CACNA1C MRPS16 ADA MYH3 ATN1 NEK1 NELFA ZIC4 BUB1 ASAH1
LTBP3 HACD1 NPC1 RASA2 DMPK TXNDC15 GTF2IRD1 NTRK2 DOK7 MAP3K20 NDUFAF1 PSAT1 SMC1A RAG1 GNB2 RAPSN PLD1 GABRG2 PWRN1 LRPPRC LARS2 NDUFB10 SCN5A MKRN3 RPS29
PEX5 YWHAG PSMB10 BUB3 PTH1R UQCRFS1 FBN1 HYAL2 NEK9 SLC17A5 NRAS B3GLCT MAGEL2 METTL27 TCF4 NDUFB3 RPS27 CLXN EEF1A2 CPSF3 DCLRE1C COX11 PEX19 DPH5 FBXL4
RPS15A ELN IL1RN CCBE1 FLG CACNA1B ERCC5 RPL35A DYNC2I2 SLC26A2 RNU2-2 GABRB2 NDUFS7 CHRNE SLC30A9 CAPRIN1 HBA2 SYNGAP1 SCN1A PRUNE1 PIGL WT1 ADCY6 RYR1 UROD
DOHH HADHA NDUFS2 FGFR3 RPS10 PTPN11 COX15 PAK2 TTC7A MYH7 IL2RB HBA1 TRAK1 SON TBCK LMOD3 GABBR2 H19 WNT4 MECOM PEX16 TMEM270 SLC27A4 ZBTB18 NSD1
DOCK11 PARS2 ADGRG6 PWAR1 RPS7 NDUFAF3 KCNC2 KIF26A ATP1A3 SLC18A3 SLC6A9 GBE1 SOS1 BUB1B CACNA2D1 LBR MDGA2 NKX2-5 SLC3A1 DEPDC5 BNC2 SNAPIN GATA1 CPLX1 SCARF2
MAP3K7 PTPMT1 TOR1A OCA2 CLIP2 COL12A1 TRIP11 NDUFS4 MMACHC MYO9A SPEN NEU1 FANCB ASNS SLC2A1 CHRNG PIGO SELENON RMRP NCF1 EXOSC9 NSD2 KMT2D HEATR3 FKBP6
HRAS RAP1B MAPT KCNH5 ADA2 GABRA2 PEX12 HIVEP2 COG8 AGGF1 DOCK6 FILIP1 ALPK3 PLOD1 ZIC3 IL2RG GATC TBC1D32 PKLR CDC42BPB TM2D3 RPS20 CAMKMT NDUFA11 GMPPB
TALDO1 BICD2 RPL35 PIGA VAC14 COL6A3 NDUFS3 TBC1D24 IFT80 COL2A1 EIF4H PEX13 NDUFA10 CHRNA1 SCN3A GOSR2 PGAP3 RPL26 IGF2 FGF13 FOXRED1 MCTP2 PHGDH GYPC RPL27
IKZF1 EPG5 GFPT1 RET EPB41 SLC35D1 ASCC1 TMEM126B GUSB CNKSR2 PLPBP EIF5A FRAS1 NDUFB9 LIMK1 YWHAZ ALG8 DHPS SNUPN TRIP13 GRIN2D HOXD13 HNRNPK CHMP2B WASHC5

Exact source: HP:0034057
